ENY2 (Homo sapiens): relations recorded in curated interaction databases

ENY2 interacts with ACTC1 (BioGRID) [PMID 30890647]; APEX1 (BioGRID) [PMID 28986522]; APP (BioGRID) [PMID 21832049]; ATXN7 (IntAct/BioGRID) [PMID 21746879, 24981860, 35271311]; ATXN7L1 (BioGRID) [PMID 35271311]; ATXN7L2 (BioGRID) [PMID 24981860, 35271311]; ATXN7L3 (IntAct/BioGRID) [PMID 18206972, 24981860, 26186194, 27601583, 28514442, 32296183 and 2 more]; ATXN7L3B (BioGRID) [PMID 27601583, 35271311]; AURKA (BioGRID) [PMID 32989298]; BMI1 (IntAct) [PMID 34316702]; BRD4 (BioGRID) [PMID 32416067]; CAPRIN1 (BioGRID) [PMID 35271311]; CETN1 (BioGRID) [PMID 33961781]; CETN3 (BioGRID) [PMID 35271311]; CIAPIN1 (BioGRID) [PMID 22939629]; CLEC16A (BioGRID) [PMID 36538041]; CSTPP1 (IntAct/BioGRID) [PMID 32296183]; DHX9 (BioGRID) [PMID 35271311]; EIF2S3 (BioGRID) [PMID 35271311]; EIF3A (BioGRID) [PMID 35271311]; EIF3B (BioGRID) [PMID 35271311]; EIF3C (BioGRID) [PMID 35271311]; EIF3CL (BioGRID) [PMID 35271311]; EIF3D (BioGRID) [PMID 35271311]; EIF3G (BioGRID) [PMID 35271311].
ENY2 interacts with EIF3H (BioGRID) [PMID 35271311]; EIF3K (BioGRID) [PMID 35271311]; EIF3L (BioGRID) [PMID 35271311]; EIF4A1 (BioGRID) [PMID 35271311]; EPB41L3 (IntAct/BioGRID) [PMID 24366813]; EPRS1 (BioGRID) [PMID 35271311]; FBXL13 (BioGRID) [PMID 29348145]; GLUD1 (BioGRID) [PMID 35271311]; H1-10 (BioGRID) [PMID 35271311]; H2AX (BioGRID) [PMID 26344197]; H4C1 (BioGRID) [PMID 30804502]; H4C11 (BioGRID) [PMID 30804502]; H4C12 (BioGRID) [PMID 30804502]; H4C13 (BioGRID) [PMID 30804502]; H4C14 (BioGRID) [PMID 30804502]; H4C15 (BioGRID) [PMID 30804502]; H4C16 (BioGRID) [PMID 30804502]; H4C2 (BioGRID) [PMID 30804502]; H4C3 (BioGRID) [PMID 30804502]; H4C4 (BioGRID) [PMID 30804502]; H4C5 (BioGRID) [PMID 30804502]; H4C6 (BioGRID) [PMID 30804502]; H4C8 (BioGRID) [PMID 30804502]; H4C9 (BioGRID) [PMID 30804502]; HERC2 (BioGRID) [PMID 29511261].
ENY2 interacts with HNRNPA2B1 (BioGRID) [PMID 32296183]; HNRNPC (BioGRID) [PMID 35271311]; ILF3 (BioGRID) [PMID 35271311]; INTS11 (IntAct/BioGRID) [PMID 24981860]; KAT2A (BioGRID) [PMID 18206972, 35271311]; KAT2B (BioGRID) [PMID 24981860, 31753913]; KTN1 (BioGRID) [PMID 35271311]; LYG1 (IntAct/BioGRID) [PMID 30021884]; MAPT (IntAct) [PMID 35063084]; MCM3AP (IntAct/BioGRID/HPRD) [PMID 16169070, 35271311]; MED23 (IntAct/BioGRID) [PMID 25281560]; MYC (BioGRID) [PMID 30415952, 35013218]; MYCN (BioGRID) [PMID 35013218]; NACA (BioGRID) [PMID 35271311]; NEIL3 (IntAct/BioGRID) [PMID 26496610]; NPM1 (BioGRID) [PMID 35271311]; OASL (IntAct/BioGRID) [PMID 30833792]; PABPC1 (BioGRID) [PMID 35271311]; PABPC4 (BioGRID) [PMID 35271311]; PABPN1 (BioGRID) [PMID 35271311]; PALB2 (BioGRID) [PMID 31685642]; PCDHB15 (IntAct/BioGRID) [PMID 26496610]; PEX14 (BioGRID) [PMID 35271311]; PRMT1 (BioGRID) [PMID 35271311]; PRPS1L1 (BioGRID) [PMID 35271311].
ENY2 interacts with PRRC2C (BioGRID) [PMID 35271311]; RACK1 (BioGRID) [PMID 35271311]; RARA (BioGRID) [PMID 35271311]; RBMX (BioGRID) [PMID 35271311]; RPL10 (BioGRID) [PMID 35271311]; RPL10A (BioGRID) [PMID 35271311]; RPL11 (BioGRID) [PMID 35271311]; RPL13 (BioGRID) [PMID 35271311]; RPL13A (BioGRID) [PMID 35271311]; RPL14 (BioGRID) [PMID 35271311]; RPL15 (BioGRID) [PMID 35271311]; RPL17 (BioGRID) [PMID 35271311]; RPL18 (BioGRID) [PMID 35271311]; RPL18A (BioGRID) [PMID 35271311]; RPL19 (BioGRID) [PMID 35271311]; RPL21 (BioGRID) [PMID 35271311]; RPL22 (BioGRID) [PMID 35271311]; RPL23 (BioGRID) [PMID 35271311]; RPL23A (BioGRID) [PMID 35271311]; RPL24 (BioGRID) [PMID 35271311]; RPL27 (BioGRID) [PMID 35271311]; RPL27A (BioGRID) [PMID 35271311]; RPL28 (BioGRID) [PMID 35271311]; RPL29 (BioGRID) [PMID 35271311]; RPL3 (BioGRID) [PMID 35271311].
ENY2 interacts with RPL30 (BioGRID) [PMID 35271311]; RPL31 (BioGRID) [PMID 35271311]; RPL32 (BioGRID) [PMID 35271311]; RPL34 (BioGRID) [PMID 35271311]; RPL35 (BioGRID) [PMID 35271311]; RPL35A (BioGRID) [PMID 35271311]; RPL36 (BioGRID) [PMID 35271311]; RPL37A (BioGRID) [PMID 35271311]; RPL38 (BioGRID) [PMID 35271311]; RPL39 (BioGRID) [PMID 35271311]; RPL4 (BioGRID) [PMID 35271311]; RPL5 (BioGRID) [PMID 35271311]; RPL6 (BioGRID) [PMID 35271311]; RPL7 (BioGRID) [PMID 35271311]; RPL7A (BioGRID) [PMID 35271311]; RPL8 (BioGRID) [PMID 35271311]; RPL9 (BioGRID) [PMID 35271311]; RPL9P7 (BioGRID) [PMID 35271311]; RPL9P8 (BioGRID) [PMID 35271311]; RPLP0 (BioGRID) [PMID 35271311]; RPLP1 (BioGRID) [PMID 35271311]; RPLP2 (BioGRID) [PMID 35271311]; RPS11 (BioGRID) [PMID 35271311]; RPS12 (BioGRID) [PMID 35271311]; RPS13 (BioGRID) [PMID 35271311].
ENY2 interacts with RPS15A (BioGRID) [PMID 35271311]; RPS16 (BioGRID) [PMID 35271311]; RPS18 (BioGRID) [PMID 35271311]; RPS19 (BioGRID) [PMID 35271311]; RPS2 (BioGRID) [PMID 35271311]; RPS20 (BioGRID) [PMID 35271311]; RPS21 (BioGRID) [PMID 35271311]; RPS23 (BioGRID) [PMID 35271311]; RPS24 (BioGRID) [PMID 35271311]; RPS25 (BioGRID) [PMID 35271311]; RPS28 (BioGRID) [PMID 35271311]; RPS3 (BioGRID) [PMID 35271311]; RPS3A (BioGRID) [PMID 35271311]; RPS4X (BioGRID) [PMID 35271311]; RPS5 (BioGRID) [PMID 35271311]; RPS6 (BioGRID) [PMID 35271311]; RPS7 (BioGRID) [PMID 35271311]; RPS8 (BioGRID) [PMID 35271311]; RPS9 (BioGRID) [PMID 35271311]; RPSA (BioGRID) [PMID 35271311]; SEM1 (BioGRID) [PMID 35271311]; SERBP1 (BioGRID) [PMID 35271311]; SF3B3 (BioGRID) [PMID 35271311]; SGF29 (BioGRID) [PMID 20850016, 24981860, 35271311]; SNIP1 (BioGRID) [PMID 30404004].
ENY2 interacts with SRP72 (BioGRID) [PMID 35271311]; SUPT20H (BioGRID) [PMID 24981860, 35271311]; SUPT3H (BioGRID) [PMID 24981860]; SUPT7L (BioGRID) [PMID 24981860, 35271311]; TADA1 (BioGRID) [PMID 24981860, 35271311]; TADA2B (BioGRID) [PMID 24981860, 35271311]; TADA3 (BioGRID) [PMID 24981860, 35271311]; TAF10 (BioGRID) [PMID 18206972, 19114550]; TAF12 (BioGRID) [PMID 24981860]; TAF5L (BioGRID) [PMID 24981860, 35271311]; TAF6L (BioGRID) [PMID 24981860, 35271311]; TAF9 (BioGRID) [PMID 24981860]; TAF9B (BioGRID) [PMID 24981860, 35271311]; TAGLN (IntAct) [PMID 32774160]; TMPO (BioGRID) [PMID 35271311]; TNIP2 (BioGRID) [PMID 27609421]; TRRAP (BioGRID) [PMID 18206972, 24981860, 35271311]; UFL1 (BioGRID) [PMID 32545848]; USP22 (IntAct/BioGRID) [PMID 18206972, 19615732, 24981860, 27601583, 35271311]; USP27X (BioGRID) [PMID 24981860]; USP51 (BioGRID) [PMID 24981860, 33961781]; YTHDF2 (BioGRID) [PMID 35271311]; ZC3H18 (BioGRID) [PMID 29298432]; ZRANB1 (BioGRID) [PMID 35944360].
ENY2 is affected by zinc atom (IntAct) [PMID 9603525, 10373431, 10591645, 11406595, 11564863, 14681455 and 12 more].
ENY2 is in a complex with ATXN7 (IntAct/CORUM) [PMID 9603525, 10373431, 10591645, 11406595, 11564863, 14681455 and 13 more]; ATXN7L3 (IntAct/CORUM) [PMID 9603525, 10373431, 10591645, 11406595, 11564863, 14681455 and 13 more]; CETN2 (IntAct) [PMID 3378895, 14681455, 22307388]; CETN3 (IntAct) [PMID 3378895, 14681455, 22307388]; KAT2A (IntAct/CORUM) [PMID 9603525, 10373431, 10591645, 11406595, 11564863, 14681455 and 13 more]; KAT2B (IntAct) [PMID 11564863, 14681455, 15115762, 18206972, 18250150, 18936164 and 8 more]; MCM3AP (IntAct) [PMID 3378895, 14681455, 22307388]; PCID2 (IntAct) [PMID 3378895, 14681455, 22307388]; SAP130 (CORUM) [PMID 18838386]; SEM1 (IntAct) [PMID 3378895, 14681455, 22307388]; SF3B3 (IntAct) [PMID 11564863, 14681455, 15115762, 18206972, 18250150, 18936164 and 8 more]; SF3B5 (IntAct) [PMID 11564863, 14681455, 15115762, 18206972, 18250150, 18936164 and 8 more]; SGF29 (IntAct/CORUM) [PMID 11564863, 14681455, 15115762, 18206972, 18250150, 18838386 and 9 more]; SUPT20H (IntAct/CORUM) [PMID 11564863, 14681455, 15115762, 18206972, 18250150, 18838386 and 9 more]; SUPT3H (IntAct/CORUM) [PMID 9603525, 10373431, 10591645, 11406595, 11564863, 14681455 and 13 more]; SUPT7L (IntAct/CORUM) [PMID 11564863, 14681455, 15115762, 18206972, 18250150, 18838386 and 9 more]; TADA1 (IntAct/CORUM) [PMID 11564863, 14681455, 15115762, 18206972, 18250150, 18838386 and 9 more]; TADA2B (IntAct/CORUM) [PMID 11564863, 14681455, 15115762, 18206972, 18250150, 18838386 and 9 more]; TADA3 (IntAct/CORUM) [PMID 9603525, 10373431, 10591645, 11406595, 11564863, 14681455 and 13 more]; TAF10 (IntAct/CORUM) [PMID 9603525, 10373431, 10591645, 11406595, 11564863, 14681455 and 13 more]; TAF12 (IntAct/CORUM) [PMID 9603525, 10373431, 10591645, 11406595, 11564863, 14681455 and 13 more]; TAF2 (IntAct) [PMID 9603525, 10373431, 10591645, 11406595, 14681455, 15115762 and 2 more]; TAF4 (IntAct) [PMID 9603525, 10373431, 10591645, 11406595, 14681455, 15115762 and 2 more]; TAF5 (IntAct) [PMID 9603525, 10373431, 10591645, 11406595, 14681455, 15115762 and 2 more]; TAF5L (IntAct/CORUM) [PMID 9603525, 10373431, 10591645, 11406595, 11564863, 14681455 and 13 more].
ENY2 is in a complex with TAF6 (IntAct) [PMID 9603525, 10373431, 10591645, 11406595, 14681455, 15115762 and 2 more]; TAF6L (IntAct/CORUM) [PMID 11564863, 14681455, 15115762, 18206972, 18250150, 18838386 and 9 more]; TAF7 (IntAct) [PMID 9603525, 10373431, 10591645, 11406595, 14681455, 15115762 and 2 more]; TAF9 (IntAct/CORUM) [PMID 9603525, 10373431, 10591645, 11406595, 11564863, 14681455 and 13 more]; TRRAP (IntAct/CORUM) [PMID 9603525, 10373431, 10591645, 11406595, 11564863, 14681455 and 13 more]; USP22 (IntAct/CORUM) [PMID 9603525, 10373431, 10591645, 11406595, 11564863, 14681455 and 13 more].